# L-732,138

Organism: Homo sapiens
Source: Probes & Drugs

Targets (26):
- LMNA (lamin A/C): biochemical pActivity 5.03
- CYP2C19 (cytochrome P450 family 2 subfamily C member 19): biochemical pActivity 5.1
- ALDH1A1 (aldehyde dehydrogenase 1 family member A1): biochemical pActivity 4.4
- APEX1 (apurinic/apyrimidinic endodeoxyribonuclease 1): biochemical pActivity 4.45
- RORC (RAR related orphan receptor C): biochemical pActivity 4.55
- LEF: biochemical pActivity 4.9
- THPO (thrombopoietin): biochemical pActivity 4.9
- TACR2 (tachykinin receptor 2): biochemical pActivity 6.4
- CYP2C9 (cytochrome P450 family 2 subfamily C member 9): biochemical pActivity 4.9
- IMPA1 (inositol monophosphatase 1): biochemical pActivity 5.2
- KDM4E (lysine demethylase 4E): biochemical pActivity 4.4
- TACR3 (tachykinin receptor 3): biochemical pActivity 5.2
- TP53 (tumor protein p53): biochemical pActivity 4.6
- NFKB1 (nuclear factor kappa B subunit 1): biochemical pActivity 5.0
- NPSR1 (neuropeptide S receptor 1): biochemical pActivity 5.8
- TACR1 (tachykinin receptor 1): antagonist; biochemical pActivity 8.64; cellular pActivity 8.54
- CYP1A2 (cytochrome P450 family 1 subfamily A member 2): biochemical pActivity 4.5
- CYP3A4 (cytochrome P450 family 3 subfamily A member 4): biochemical pActivity 4.95
- MAPT (microtubule associated protein tau): biochemical pActivity 4.65
- BLM (BLM RecQ like helicase): biochemical pActivity 4.65
- NFO: biochemical pActivity 4.65
- POLB (DNA polymerase beta): biochemical pActivity 4.8
- KMT2A (lysine methyltransferase 2A): biochemical pActivity 4.5
- MEN1 (menin 1): biochemical pActivity 4.5
- FTL (ferritin light chain): biochemical pActivity 4.8
- CYP2D6 (cytochrome P450 family 2 subfamily D member 6 (gene/pseudogene)): biochemical pActivity 4.4
